# renal cysts and diabetes syndrome

Organism: Xenopus laevis
Source: Alliance of Genome Resources disease annotations
Evidence codes: IEA electronic annotation

A maturity-onset diabetes of the young characterized by abnormal renal development resuting in non-diabetic kidney disease and diabetes that has material basis in mutation in the HNF1B gene on chromosome 17q12.

Associated genes (2):
- hnf1b.L (HNF1 homeobox B L homeolog): implicated via orthology, IEA based on HNF1B (Hsa)
- hnf1b.S (HNF1 homeobox B S homeolog): implicated via orthology, IEA based on HNF1B (Hsa)

Identifier: DOID:0111101
Synonyms: ADTKD3; atypical familial juvenile hyperuricemic nephropathy; atypical FJHN; CAKUT WITH DIABETES; CONGENITAL ANOMALIES OF THE KIDNEY AND URINARY TRACT WITH DIABETES; familial hypoplastic glomerulocystic kidney
Parent terms: is a maturity-onset diabetes of the young; is a autosomal dominant tubulointerstitial kidney disease; is a cystic kidney disease; is a central nervous system disease
